central element
Canis lupus familiaris, Gene Ontology annotations

A structural unit of the synaptonemal complex found between the lateral elements.

Identifier: GO:0000801
Parent terms: is a cellular anatomical structure; part of synaptonemal complex
Aspect: cellular component
Evidence codes: IBA biological aspect of ancestor; IEA electronic annotation

Genes annotated directly (1):
- SYCP1 (synaptonemal complex protein 1): located in, IEA

Genes annotated directly: is active in, IBA | located in, IEA (5):
C14orf39, SYCE2, SYCE3, TEX11, TEX12
